Organism: Homo sapiens
Source: RegNetwork

Targets (44):
- TANGO2 (transport and golgi organization 2 homolog)
- THAP7 (THAP domain containing 7)
- PI4KA (phosphatidylinositol 4-kinase alpha)
- RSPH14 (radial spoke head 14 homolog)
- PPIL2 (peptidylprolyl isomerase like 2)
- FIBCD1 (fibrinogen C domain containing 1)
- ZNF280B (zinc finger protein 280B)
- SNAP29 (synaptosome associated protein 29)
- BCR (BCR activator of RhoGEF and GTPase)
- ZNF280A (zinc finger protein 280A)
- CRKL (CRK like proto-oncogene, adaptor protein)
- FBXW4P1 (F-box and WD repeat domain containing 4 pseudogene 1)
- YDJC (YdjC chitooligosaccharide deacetylase homolog)
- NUP214 (nucleoporin 214)
- UBE2L3 (ubiquitin conjugating enzyme E2 L3)
- ROCK1P1 (Rho associated coiled-coil containing protein kinase 1 pseudogene 1)
- TXNRD2 (thioredoxin reductase 2)
- ARVCF (ARVCF delta catenin family member)
- COMT (catechol-O-methyltransferase)
- LZTR1 (leucine zipper like post translational regulator 1)
- AIF1L (allograft inflammatory factor 1 like)
- CROCCP2 (CROCC pseudogene 2)
- QRFP (pyroglutamylated RFamide peptide)
- SERPIND1 (serpin family D member 1)
- IGLL5 (immunoglobulin lambda like polypeptide 5)
- LRRC74BNL (LRRC74B N-terminal like)
- CCDC116 (coiled-coil domain containing 116)
- PRAME (PRAME nuclear receptor transcriptional regulator)
- MAPK1 (mitogen-activated protein kinase 1)
- LAMC3 (laminin subunit gamma 3)
- ZNF595 (zinc finger protein 595)
- RAB36 (RAB36, member RAS oncogene family)
- ZNF718 (zinc finger protein 718)
- SDF2L1 (stromal cell derived factor 2 like 1)
- NBPF1 (NBPF member 1)
- THAP7-AS1 (THAP7 antisense RNA 1)
- TOP3B (DNA topoisomerase III beta)
- ANKRD30BL (ankyrin repeat domain 30B like)
- PDE4DIP (phosphodiesterase 4D interacting protein)
- PRAME-AS (PRAME antisense RNA)
- ABL1 (ABL proto-oncogene 1, non-receptor tyrosine kinase)
- YPEL1 (yippee like 1)
- GNAZ (G protein subunit alpha z)
- PPM1F (protein phosphatase, Mg2+/Mn2+ dependent 1F)

Regulator: XRCC4 (X-ray repair cross complementing 4)
